Organism: Xenopus laevis
Source: Alliance of Genome Resources disease annotations
Evidence codes: IEA electronic annotation

Associated genes (1):
- cox20.L (cytochrome c oxidase assembly factor COX20 L homeolog): implicated via orthology, IEA based on COX20 (Hsa)

Disease: mitochondrial complex IV deficiency nuclear type 11
A COX deficiency, benign infantile mitochondrial myopathy that has material basis in homozygous mutation in the COX20 gene on chromosome 1q44.
Identifier: DOID:0070497
Synonyms: COX20-RELATED CONDITION; MC4DN11
Parent terms: is a autosomal recessive disease; is a COX deficiency, benign infantile mitochondrial myopathy
